Organism: Mus musculus
Source: Alliance of Genome Resources curated wild-type expression
Aspect: anatomical structure

Genes expressed here (10):
- Cdh6 (cadherin 6): (TS21, RNA in situ) PMID:9675053
- Col28a1 (collagen, type XXVIII, alpha 1): (TS28, immunohistochemistry) PMID:20830809
- Dag1 (dystroglycan 1): (TS27, immunohistochemistry) PMID:12843252
- Egr2 (early growth response 2): (TS19, RNA in situ) PMID:17971221; (TS21, RNA in situ) PMID:17971221
- Itgb4 (integrin beta 4): (TS27, immunohistochemistry) PMID:12843252
- Mbp (myelin basic protein): (TS27, immunohistochemistry) PMID:12843252
- Megf9 (multiple EGF-like-domains 9): (TS26, immunohistochemistry) PMID:16981854
- Nefh (neurofilament, heavy polypeptide): (TS28, immunohistochemistry) PMID:20830809; (TS19, immunohistochemistry) PMID:17971221
- Sema3b (sema domain, immunoglobulin domain (Ig), short basic domain, secreted, (semaphorin) 3B): (TS20, RNA in situ) PMID:17971221
- Sema6a (sema domain, transmembrane domain (TM), and cytoplasmic domain, (semaphorin) 6A): (TS19, RNA in situ) PMID:17971221

Structure: spinal nerve ventral root
Identifier: EMAPA:36720
Parent terms: is a spinal nerve root; part of segmental spinal nerve
